endoplasmic reticulum chaperone complex
Homo sapiens, Harmonizome dataset COMPARTMENTS Text-mining Protein Localization Evidence Scores

A protein complex that is located in the endoplasmic reticulum and is composed of chaperone proteins, including BiP, GRP94; CaBP1, protein disulfide isomerase (PDI), ERdj3, cyclophilin B, ERp72, GRP170, UDP-glucosyltransferase, and SDF2-L1. (Gene Ontology, GO_0034663)

Set type: cellular component
Association: protein-cellular component associations from automated text-mining of biomedical literature
Measurement: association by text-mining

Genes (151):
HSP90B1, CANX, CALR, ATF6, XBP1, ERN1, HYOU1, EIF2AK3, DDIT3, HSPA5, P4HB, ATL1, ATF4, EIF2S1, DNAJB9, SDF2L1, ERP29, SIL1, TAPBP, MOGS, OS9, ERLEC1, CASP4, ZNF787, TG,
ERO1A, TMED4, JKAMP, REEP5, HSP90AA1, YIPF5, AGR2, PPIB, RASL12, HSPA4, PDIA3, STX18, USH2A, HLA-B, RTN2, BNIP1, PTPDC1, CABS1, REEP1, PDILT, BCAP31, SEC61A1, EDEM1, JUN, LNP1,
PPP1R15A, PACS2, CLGN, REG3G, SYVN1, DNAJC12, GOSR1, ERP27, SEL1L, ARL6IP1, CREB3L4, CASP3, UBA5, PSMB2, CALR3, ERP44, GPR139, ZFYVE27, TRIB3, DERL1, DDT, UGGT1, EIF2A, CALU, ELK3,
PTPN1, GPR78, CRELD2, INS, DNAJB11, DNAJC3, KDELR1, OXGR1, DEFA1B, PSMA3, CTRC, VCPIP1, ERN2, CYP46A1, DEFA1, CDK5RAP3, MBTPS1, MESD, DNAH8, MAPK8, CD1D, C1GALT1C1, SEC63, UFM1, PLEKHN1,
RNF5, LMF1, AIMP1, DYM, L1CAM, ZC3H12A, MAPK9, SLC7A11, C11orf58, PDIA5, DNAJC10, B2M, SELENOK, UBA1, ATF3, PSMC4, FOXM1, FKBP2, TRIB1, PDIA4, PRNP, TFEC, PPBPP1, GPR37, ZBTB7A,
TRAP1, PSMC3, DNAJB1, DUOXA2, SMOX, AMFR, SPAST, ITPKB, HSPA8, ADRM1, BAX, HSF1, EDF1, GOLGA2, EIF2AK4, PLP1, GOLGA5, NUCB1, PSMB4, HPCA, ANP32A, STIM1, RAB18, PDIA6, TYR,
PLAA
